Gene-disease associations from all sources, text mining included, DisGeNET
Organism: Homo sapiens
Each line gives the genes, then the name.

PEX26 -> PEROXISOME BIOGENESIS DISORDER 7A (ZELLWEGER)
PEX26 -> PEROXISOME BIOGENESIS DISORDER 7B
PEX16 -> PEROXISOME BIOGENESIS DISORDER 8A (ZELLWEGER)
PEX16 -> PEROXISOME BIOGENESIS DISORDER 8B
PEX26 -> PEROXISOME BIOGENESIS DISORDER, COMPLEMENTATION GROUP 8
ACAN -> PEROXISOME BIOGENESIS DISORDER, COMPLEMENTATION GROUP F
HSD17B4, CLPP -> PERRAULT SYNDROME 1
HARS2, CLPP -> PERRAULT SYNDROME 2
CLPP -> PERRAULT SYNDROME 3
LARS2, CLPP -> PERRAULT SYNDROME 4
TWNK -> PERRAULT SYNDROME 5
ERAL1 -> PERRAULT SYNDROME 6
AMHR2 -> PERSISTENT MULLERIAN DUCT SYNDROME, TYPE II
F2RL3, FSTL1 -> PF-ILD-progressive fibrosing interstitial lung disease
FGFR2 -> PFEIFFER SYNDROME VARIANT
FGFR2 -> PFEIFFER SYNDROME, TYPE III
BRAF -> PHACE association
BMP1, PRCP, PGPEP1 -> PHENCYCLIDINE/ARYLCYCLOHEXYLAMINE ABUSE
MAX, TMEM127 -> PHEOCHROMOCYTOMA, SUSCEPTIBILITY TO
PLA2G4A -> PHOSPHOLIPASE A2, GROUP IV A, DEFICIENCY OF
PLA2G4A -> PHOSPHOLIPASE A2, GROUP IVA, DEFICIENCY OF
CASP1, LCK, PDR, TNF -> PHOTOPAROXYSMAL RESPONSE 1
CSF2, LAMC2 -> PHVD
KIT -> PIEBALDISM WITH SENSORINEURAL DEAFNESS
KIT -> PIEBALDISM, PROGRESSIVE
TRNH -> PIGMENTARY RETINOPATHY AND SENSORINEURAL DEAFNESS
PRKAR1A -> PIGMENTED NODULAR ADRENOCORTICAL DISEASE, PRIMARY, 1 (disorder)
PDE8B -> PIGMENTED NODULAR ADRENOCORTICAL DISEASE, PRIMARY, 3
PRKACA -> PIGMENTED NODULAR ADRENOCORTICAL DISEASE, PRIMARY, 4
PIK3CA, PIK3CB, PIK3CD, PIK3CG -> PIK3CA related overgrowth syndrome
CHD1 -> PILAROWSKI-BJORNSSON SYNDROME
NRXN1 -> PITT-HOPKINS-LIKE SYNDROME 2
AIP -> PITUITARY ADENOMA 1, MULTIPLE TYPES
GPR101 -> PITUITARY ADENOMA 2, GROWTH HORMONE-SECRETING
GNAS -> PITUITARY ADENOMA 3, MULTIPLE TYPES
CDH23, C10orf105 -> PITUITARY ADENOMA 5, MULTIPLE TYPES
CDH23, AIP -> PITUITARY ADENOMA PREDISPOSITION (disorder)
GH1, MR1, MEN1, KLRK1, KLRC4-KLRK1 -> PITUITARY ADENOMA, NON-SECRETING
GLI2 -> PITUITARY ANOMALIES WITH HOLOPROSENCEPHALY-LIKE FEATURES (disorder)
LHX4, ACBD6 -> PITUITARY HORMONE DEFICIENCY, COMBINED, 4
